Organism: Homo sapiens
Source: Harmonizome dataset Reactome Pathways 2014
Set type: pathway

Genes (45):
- FGD1 (FYVE, RhoGEF and PH domain containing 1)
- ARHGEF7 (Rho guanine nucleotide exchange factor 7)
- VAV2 (vav guanine nucleotide exchange factor 2)
- ARHGEF9 (Cdc42 guanine nucleotide exchange factor 9)
- FGD2 (FYVE, RhoGEF and PH domain containing 2)
- TIAM1 (TIAM Rac1 associated GEF 1)
- FGD4 (FYVE, RhoGEF and PH domain containing 4)
- ARHGEF16 (Rho guanine nucleotide exchange factor 16)
- AKAP13 (A-kinase anchoring protein 13)
- ARHGEF4 (Rho guanine nucleotide exchange factor 4)
- PLEKHG5 (pleckstrin homology and RhoGEF domain containing G5)
- ECT2 (epithelial cell transforming 2)
- NGEF (neuronal guanine nucleotide exchange factor)
- ARHGEF17 (Rho guanine nucleotide exchange factor 17)
- ITSN1 (intersectin 1)
- ARHGEF3 (Rho guanine nucleotide exchange factor 3)
- FGD3 (FYVE, RhoGEF and PH domain containing 3)
- SOS2 (SOS Ras/Rho guanine nucleotide exchange factor 2)
- MAGED1 (MAGE family member D1)
- MCF2L (MCF.2 cell line derived transforming sequence like)
- ABR (ABR activator of RhoGEF and GTPase)
- AATF (apoptosis antagonizing transcription factor)
- BAD (BCL2 associated agonist of cell death)
- ARHGEF11 (Rho guanine nucleotide exchange factor 11)
- KALRN (kalirin RhoGEF kinase)
- RAC1 (Rac family small GTPase 1)
- RASGRF2 (Ras protein specific guanine nucleotide releasing factor 2)
- ARHGAP4 (Rho GTPase activating protein 4)
- VAV3 (vav guanine nucleotide exchange factor 3)
- MAPK8 (mitogen-activated protein kinase 8)
- ARHGEF6 (Rac/Cdc42 guanine nucleotide exchange factor 6)
- MCF2 (MCF.2 cell line derived transforming sequence)
- NGF (nerve growth factor)
- SOS1 (SOS Ras/Rac guanine nucleotide exchange factor 1)
- OBSCN (obscurin, cytoskeletal calmodulin and titin-interacting RhoGEF)
- PLEKHG2 (pleckstrin homology and RhoGEF domain containing G2)
- TRIO (trio Rho guanine nucleotide exchange factor)
- NGFR (nerve growth factor receptor)
- TIAM2 (TIAM Rac1 associated GEF 2)
- ARHGEF18 (Rho/Rac guanine nucleotide exchange factor 18)
- ARHGEF2 (Rho/Rac guanine nucleotide exchange factor 2)
- ARHGEF12 (Rho guanine nucleotide exchange factor 12)
- BCL2L11 (BCL2 like 11)
- VAV1 (vav guanine nucleotide exchange factor 1)
- NET1 (neuroepithelial cell transforming 1)

Gene list: NRAGE signals death through JNK
Link: http://www.reactome.org/PathwayBrowser/#/R-HSA-193648
